Gene list: ACTR1A
Species: Homo sapiens
Database: Enrichr library BioPlex 2017
Set type: proteins that physically interact with the named protein or belong to its complex
Resource: http://bioplex.hms.harvard.edu/

Genes (12):
- ACTR1B (actin related protein 1B)
- BMERB1 (bMERB domain containing 1)
- CAPZA2 (capping actin protein of muscle Z-line subunit alpha 2)
- DCTN1 (dynactin subunit 1)
- DCTN2 (dynactin subunit 2)
- DCTN6 (dynactin subunit 6)
- DEFB127 (defensin beta 127)
- INAVA (innate immunity activator)
- KLHL2 (kelch like family member 2)
- MIS18A (MIS18 kinetochore protein A)
- PDGFD (platelet derived growth factor D)
- RIC8A (RIC8 guanine nucleotide exchange factor A)
